Set: Tumor Angiogenesis
Species: Homo sapiens
Database: Enrichr library DisGeNET
Set type: genes associated with a disease
Resource: https://www.disgenet.org

Genes (510):
HGF, BHLHE41, LPAR1, EFNA1, SEMA6A, FAS, DLL4, CXCL2, SDC1, MRGPRX4, PIK3CD, TAT, MIR17, MIR21, ARMS2, NUCLEOLIN, GIT1, NR4A2, SPAG11B, PRKCD, ID1, MYC, P4HTM, IGFBP2, MAP2K7,
MIR126, HIF1A, ADM, FZD4, PGF, NDRG1, IKBKE, EIF4G1, ABR, MALAT1, JUNB, HPSE, MIR17HG, NGF, CXCL17, KDM5A, ACVRL1, HSPA5, AR, NOX1, SEMA3D, NOS2, SEMA6D, MIR34A, CCK,
SERPINB2, MDM4, CXCL14, ITGA6, IL1A, ANGPT4, CD151, GREM1, CRIPTO, RGS5, NOTCH1, FBLN5, CLEC3B, SSTR2, HNF4A, CCL5, ETS2, MAPK3, SEMA3A, ANGPT1, ALK, MIR135B, DRG1, VASH2, CASP3,
GRP, ARL6IP5, ANGPTL2, KISS1R, NRAS, RAF1, SPP1, OPN1LW, NFE2L2, EPO, CXCL9, PTGS2, PLXND1, MDK, PPARA, SERPINF1, HDAC1, RUNX3, RET, CAV1, MAPK8, LRG1, MCTS1, MTDH, MIR519C,
SP1, TMPRSS4, CRISP2, POLR1H, IDO1, MIR148A, TNFSF12-TNFSF13, ELOF1, TNFSF11, F2R, PIK3CB, DAB2, CHI3L1, CD68, NR1I2, RNASE3, MRGPRX1, IGFBP3, WIF1, ERN1, CCN2, AGT, MMP9, SERPINE1, PTX3,
GPR151, MMP1, EIF4E, FGFR3, AMELX, TNC, SERPINA4, CXCL8, MIR885, BCAR1, PAG1, APOA1, ZNF24, SLC52A2, MIR27A, EPHB2, EGFR, CCR5, HSP90AA1, PSMD4, PLXNA4, CD276, AXL, ANGPT2, PROM1,
VHL, HIC1, PTN, HEY1, TNF, CD163, KRT17, PRDX1, ADGRL4, CXCL12, CD44, HDAC2, NRP1, TSR2, STC1, RCAN3, PAK1, PCBP4, LCN2, TXNIP, PIAS4, IL17A, OPTN, CDKN1A, FJX1,
MMP7, NTRK1, DDX53, TYMP, LTO1, BSG, ILK, MIR204, MAP3K7, TIMP3, DKK3, SMAD3, FGF7, TM7SF2, CD9, CD248, TGFB1, GPRC6A, TGFBR1, GAB2, RECK, CXCL10, PXN, IL24, CSE1L,
SMR3B, HSP90AB1, HMOX1, FGFR1, NAP1L1, GH1, MIR143, LGALS1, TXN, MCL1, APEX1, SLIT2, MSH3, TMEM8B, COL4A3, AQP1, XAF1, ABCB1, ARTN, ERBB2, SST, ROBO1, AGTR1, ZEB1, EPAS1,
PTGS1, TRIT1, CMA1, AIMP1, TEAD1, FN1, IDH1, AKR1C3, BRMS1, TNFSF12, PECAM1, THBS1, MIRLET7B, ZHX2, MIR93, SEMA3B, MRGPRX3, AKR1B10, RBP3, PKD2, FOS, TPCN1, KLF5, FOSB, WNT5A,
AGO1, ESM1, IDH2, GJA1, LGR6, GDF2, SPZ1, MMP14, THBS2, MIR542, COL18A1, ROBO4, SHH, MDM2, DECR1, PIK3CG, GPBAR1, PRKD1, WNT2, FGF2, CSF1, CEACAM6, VN1R17P, MIR190A, SERPINB5,
JAK2, AKT1, DCN, SRGN, TM4SF5, NES, SELE, MIR130A, MEFV, MET, EIF5A2, SPARC, EGF, MIR196B, SETD2, UBASH3B, NOS3, IL6, PLD2, CTNND1, TRPV4, TM4SF1, GTF2B, RIPOR2, IL37,
ATM, ELF4, LGALS8, CDKN1B, NPM1, PDC, JUND, F3, IFNB1, CYP4Z2P, PIK3CA, SLPI, RCAN1, MIR495, FOXM1, PTP4A3, EDN1, IL1RN, MIR29B2, IGF1, VEGFA, IRS1, KLRC4-KLRK1, IL10, ITGB5,
RPS6KB1, BGN, MMP12, PTHLH, TFPI2, GPR119, ETS1, CDK6, ABCC1, ITGA5, CCDC88A, LPAR3, S100A4, VEGFC, SOX17, BCL2, CAD, CTSB, AIFM1, PANK2, PLAU, ANKS4B, TPX2, DUSP5, CREBBP,
YBX1, FGF13, EZR, IL17F, GABPA, ARRB1, VEGFD, CLIP1, BDNF, PF4, BCAS3, MIR382, ARHGAP24, LAMA4, GPR4, DKK1, PWAR1, NR2C2, AREG, RAB25, VTA1, VWF, CYP4Z1, TRPC5, BRAF,
ANXA2, MIR296, ACVR1B, CEMP1, RUNX2, HIVEP3, MIR29B1, OSM, CD274, PTGER2, TP53, PKM, EFEMP1, MIR214, SLC16A1, MIR497, REN, MCAM, KIF11, TGFBR2, MIR874, ANGPTL4, SMARCAL1, SPAG11A, CEACAM1,
TFF3, MT-CO1, MIR107, GLCE, HRG, SLIT3, PRSS55, MT3, HMGB1, ADAMTS9, CXCR4, BRF2, F2, HAND1, IL1B, KLRK1, MCAT, RAC1, AFP, NRP2, CTTN, CXCL5, CCR2, OXER1, PARP1,
IGFBP6, FPR1, MT-CO2, CXCL1, GPR166P, ADM2, CYP2C9, NFKB1, JUN, ELF1, DKK2, EZH2, DNMT1, CCN1, H2AX, CRYAB, ANG, INHBE, PIK3R3, HDGF, ITGAM, SPHK1, ENG, NOS1, TEK,
SMAD2, MTA1, SEMA4D, FLT1, TBPL2, ITGAV, CSF2, SMAD4, CAT, SEMA3F, EIF4EBP1, COL2A1, MIR98, TGFA, VPS51, CCL2, JAG1, PDGFD, PTTG1, PLG, PDLIM7, DCLRE1C, CNMD, KNG1, MMP2,
PAK6, NTN4, HSPA2, VASH1, TP73, TLR4, ANXA6, MTOR, STAT3, POMC, MVD, CD34, EFNA2, PTEN, IGFBP7, ING4, IL2, PBLD, NR2F2, ANTXR1, MMP11, LGALS3, PCGF2, PRDX2, OLR1,
ADAM12, IARS1, MIR503, KDR, SLC22A3, MAPK1, SESN2, ADGRA2, COL11A2, PPARG
